GO Biological Process Annotations 2015
Organism: Homo sapiens
Source: Harmonizome

## stem cell fate specification
The process in which a cell becomes capable of differentiating autonomously into a stem cell in an environment that is neutral with respect to the developmental pathway. Upon specification, the cell fate can be reversed. (Gene Ontology, GO_0048866)
Genes: SOX17, SOX18

## inner cell mass cell fate commitment
The cell fate commitment of precursor cells that will become inner cell mass cells. (Gene Ontology, GO_0001827)
Genes: PRDM14

## immunoglobulin v(d)j recombination
The process in which immunoglobulin gene segments are recombined within a single locus utilizing the conserved heptamer and nonomer recombination signal sequences (RSS). For immunoglobulin heavy chains V, D, and J gene segments are joined, and for immunoglobulin light chains V and J gene segments are joined. (Gene Ontology, GO_0033152)
Genes: LIG4, PRKDC, TCF3, XRCC4

## myo-inositol transport
The directed movement of myo-inositol into, out of or within a cell, or between cells, by means of some agent such as a transporter or pore. Myo-inositol is 1,2,3,4,5/4,6-cyclohexanehexol, a growth factor for animals and microorganisms. (Gene Ontology, GO_0015798)
Genes: PGAP1

## chondroblast differentiation
The process in which a mesenchymal cell, acquires specialized structural and/or functional features of a chondroblast. Differentiation includes the processes involved in commitment of a cell to a chondroblast fate. A chondroblast is a precursor cell to chondrocytes. (Gene Ontology, GO_0060591)
Genes: CCN1, FGF2, FGF4, RARA

## regulation of constitutive secretory pathway
Any process that modulates the frequency, rate or extent of constitutive secretory pathway. (Gene Ontology, GO_1903433)
Genes: RAB27A, RAB33B

## tooth eruption
The tooth development process in which the teeth enter the mouth and become visible. (Gene Ontology, GO_0044691)
Genes: COL1A1, FAM20A

## nicotinate nucleotide biosynthetic process
The chemical reactions and pathways resulting in the formation of nicotinamide nucleotides, any nucleotide that contains combined nicotinate (pyridine 3-carboxylic acid). (Gene Ontology, GO_0019357)
Genes: NAPRT

## store-operated calcium entry
A calcium ion entry mechanism in the plasma membrane activated by the depletion of calcium ion from the internal calcium ion store in the endoplasmic reticulum. (Gene Ontology, GO_0002115)
Genes: CRACR2A, CRACR2B, ORAI1, ORAI3

## interleukin-21-mediated signaling pathway
A series of molecular signals initiated by the binding of interleukin-21 to a receptor on the surface of a cell, and ending with regulation of a downstream cellular process, e.g. transcription. (Gene Ontology, GO_0038114)
Genes: IL21R

## adenine biosynthetic process
The chemical reactions and pathways resulting in the formation of adenine, 6-aminopurine, one of the five main bases found in nucleic acids and a component of numerous important derivatives of its corresponding ribonucleoside, adenosine. (Gene Ontology, GO_0046084)
Genes: APRT, HPRT1, PRTFDC1

## neurotransmitter loading into synaptic vesicle
The active transport of neurotransmitters into a synaptic vesicle. Typically this import is fuelled by an electrochemical gradient across the vacuolar membrane, established by the action vacuolar proton pumps (see 'synaptic vesicle lumen acidification' GO:0097401). (Gene Ontology, GO_0098700)
Genes: SLC18A2

## n-terminal protein amino acid methylation
The methylation of the N-terminal amino acid of a protein. (Gene Ontology, GO_0006480)
Genes: NTMT2, NTMT1

## cardioblast differentiation
The process in which a relatively unspecialized mesodermal cell acquires the specialized structural and/or functional features of a cardioblast. A cardioblast is a cardiac precursor cell. It is a cell that has been committed to a cardiac fate, but will undergo more cell division rather than terminally differentiating. (Gene Ontology, GO_0010002)
Genes: ECE2, EOMES, ISL1, NRG1, REST, TGFB2

## diencephalon morphogenesis
The process in which the anatomical structures of the diencephalon are generated and organized. The diencephalon is the paired caudal parts of the prosencephalon from which the thalamus, hypothalamus, epithalamus and subthalamus are derived; these regions regulate autonomic, visceral and endocrine function, and process information directed to the cerebral cortex. (Gene Ontology, GO_0048852)
Genes: OTX1, OTX2, SOX2

## caveola assembly
The aggregation, arrangement and bonding together of a set of components to form a caveola. A caveola is a plasma membrane raft that forms a small pit, depression, or invagination that communicates with the outside of a cell and extends inward, indenting the cytoplasm and the cell membrane. (Gene Ontology, GO_0070836)
Genes: CAV1, CAV2, CAV3, EMP2, PACSIN2

## negative regulation of caveolin-mediated endocytosis
Any process that stops, prevents or reduces the frequency, rate or extent of caveolin-mediated endocytosis. (Gene Ontology, GO_2001287)
Genes: PROM2, UNC119

## regulation of chromosome condensation
Any process that modulates the rate, frequency, or extent of chromosome condensation, the progressive compaction of dispersed interphase chromatin into threadlike chromosomes prior to mitotic or meiotic nuclear division, or during apoptosis, in eukaryotic cells. (Gene Ontology, GO_0060623)
Genes: CCNB1, WAPL

## detection of oxygen
The series of events in which an oxygen stimulus is received by a cell and converted into a molecular signal. (Gene Ontology, GO_0003032)
Genes: CYB5R4, SOD2, TGFB3

## optic vesicle morphogenesis
The developmental process pertaining to the formation and shaping of the optic vesicle. This process begins with the specific processes that contribute to the appearance of the vesicle and ends when the vesicle has evaginated. The optic vesicle is the evagination of neurectoderm that precedes formation of the optic cup. (Gene Ontology, GO_0003404)
Genes: SIX3, TFAP2A

## xdp catabolic process
The chemical reactions and pathways resulting in the breakdown of XDP. (Gene Ontology, GO_1901639)
Genes: NUDT16

## cytosol to er transport
The directed movement of substances from the cytosol to the endoplasmic reticulum of a cell. (Gene Ontology, GO_0046967)
Genes: TAP1, TAP2

## peptidyl-alanine modification
The modification of peptidyl-alanine. (Gene Ontology, GO_0018194)
Genes: NTMT1

## methylglyoxal biosynthetic process
The chemical reactions and pathways resulting in the formation of methylglyoxal, CH3-CO-CHO, the aldehyde of pyruvic acid. (Gene Ontology, GO_0019242)
Genes: GPI

## response to bile acid
Any process that results in a change in state or activity of a cell or an organism (in terms of movement, secretion, enzyme production, gene expression, etc.) as a result of a bile acid stimulus. (Gene Ontology, GO_1903412)
Genes: FGFR4, NR1H4

## positive regulation of cytolysis
Any process that activates or increases the frequency, rate or extent of cytolysis. (Gene Ontology, GO_0045919)
Genes: GPLD1, LILRB1, P2RX7, RRAGA

## regulation of monocyte aggregation
Any process that modulates the frequency, rate or extent of monocyte aggregation. (Gene Ontology, GO_1900623)
Genes: CD44, HAS2

## cellular response to cgmp
Any process that results in a change in state or activity of a cell (in terms of movement, secretion, enzyme production, gene expression, etc.) as a result of a cGMP (cyclic GMP, guanosine 3',5'-cyclophosphate) stimulus. (Gene Ontology, GO_0071321)
Genes: HCN2, HCN4, PDE2A, PDE3A, RAPGEF2, SLC6A4

## polynucleotide 3' dephosphorylation
The process of removing one or more phosphate groups from the 3' end of a polynucleotide. (Gene Ontology, GO_0098506)
Genes: PNKP

## aminophospholipid transport
The directed movement of aminophospholipids into, out of or within a cell, or between cells, by means of some agent such as a transporter or pore. Aminophospholipids contain phosphoric acid as a mono- or diester and an amino (NH2) group. (Gene Ontology, GO_0015917)
Genes: ATP11B

